# DNA catabolic process, endonucleolytic (GO:0000737)

Organism: Drosophila melanogaster
Source: FlyEnrichr library GO Biological Process 2018
Set type: genes annotated to a Gene Ontology biological process

Genes (21):
CG12917, CG14062, CG14118, CG14120, CG33346, CG3819, CG6171, CG6839, Dcr-1, Dcr-2, DNaseII, Drep4, EndoG, Fen1, Gen, mus201, Sid, Tengl1, Tengl2, Tengl3, Tengl4
